Relations of Homo sapiens PRSS36 in MSigDB transcription factor motif sets, through Pathway Commons

PRSS36 has its expression controlled by BACH1; BACH2; ITGAL; JUN; NF1; NR1H4; PAX4; TCF3.